# PMC6433297-pbio.3000178.s010.xlsx-Up In Quiescence-Ensembl Gene ID

Organism: Homo sapiens
Source: Enrichr library Rummagene signatures
Set type: gene sets mined from supplementary tables of open-access papers
Resource: https://rummagene.com/

Labelled up (56):
AHNAK AHNAK2 ALS2CL ANO9 AZGP1 BLTP1 CALCOCO1 CCL28 CD109 CD63 CD9 CDH13 CFLAR CHMP1B CHST2 CLIP4 COL17A1 CST3 CYB5R1 DMXL1 DSC2 DSG3 EPS8L2 FXYD3 GPATCH2L
GSN IRF6 KRT15 LENG8 MAN2B1 MR1 NADSYN1 NCSTN NIPAL2 NMNAT2 PATJ PCYOX1 PERP PPL PSAP PTTG1IP RGS2 ROS1 RPS19 S100A6 SAT1 SCN3B SERINC1 SYTL1 TACSTD2
TMC4 TMEM59 TXNIP YPEL3 YPEL5 ZFYVE1

Study: PMC6433297
